Organism: Homo sapiens
Source: Enrichr library lncHUB lncRNA Co-Expression
Set type: genes whose expression correlates most with the named gene across public RNA-seq samples
Resource: https://amp.pharm.mssm.edu/lnchub/

Genes (100):
RAB3A, PNMA8C, PHYHIP, DNM3, SCN2A, TSPYL4, PTPN5, FBXL16, GNAZ, SCAMP5, NCS1, PNMA2, UNC13A, DACT3, BEND6, RAB9B, NAP1L3, CNRIP1, DRP2, NAP1L2, RIMS3, CEND1, BSN, ATL1, PRRT2,
CACNG8, GPR162, BRSK1, GNAO1, SEPTIN5, HTR2A, CACNA1C, ADAM22, TMEM240, FAM219A, PRRT1, NRGN, NECAB1, SERP2, TMEM151B, JPH3, NCAM1, RAB6B, AMPH, ZBTB47, DNAJC6, STX1B, CYP46A1, VAMP2, TMOD2,
PDZD4, PPP2R2B, SH3GL2, TCEAL2, KCNA2, ZNF25, PRKAR1B, DNAJC18, KCNB1, MAGEE1, CAMK2A, APBB1, ATP6V1G2, CNTNAP1, SLC12A5, NAPB, SNAP91, KCNJ9, MAP1A, MYT1L, RBFOX1, RTN1, NRXN1, PNMA8B, KCNC1,
SLC45A1, RUSC2, PIANP, CLIP3, PPP1R3F, SULT4A1, CHN1, SLC4A10, RNF112, SV2A, KIAA0513, ARHGEF9, RBFOX3, SYN1, ADGRB3, SVOP, POU6F1, PSD, DLG4, GRIN1, SNAP25, SCN2B, SNCB, NCDN, BMERB1

Gene list: LINC02371
